leukotriene-C(4) hydrolase activity
Homo sapiens, Gene Ontology annotations

Catalysis of the reaction leukotriene C(4) + H2O= leukotriene D(4) + L-glutamate.

Identifier: GO:0002951
Parent terms: is a omega peptidase activity
Aspect: molecular function
Evidence codes: IBA biological aspect of ancestor; IDA direct assay; IEA electronic annotation; IMP mutant phenotype

Genes annotated directly (2):
- GGT1 (gamma-glutamyltransferase 1): enables, IMP (occurs in renal duct; occurs in blood plasma) PMID:14754911; IDA PMID:21447318; IEA
- GGT5 (gamma-glutamyltransferase 5): enables, IDA PMID:1676842; IDA PMID:21447318; IEA; IBA
